Organism: Mus musculus
Source: miEAA, miRTarBase mature

microRNAs (16):
- mmu-miR-3085-3p
- mmu-miR-129-5p
- mmu-miR-291a-5p
- mmu-miR-3470a
- mmu-miR-5125
- mmu-miR-129-1-3p
- mmu-miR-3064-5p
- mmu-miR-2136
- mmu-miR-149-5p
- mmu-miR-1896
- mmu-miR-129-2-3p
- mmu-miR-3470b
- mmu-miR-291b-5p
- mmu-miR-3087-3p
- mmu-miR-3110-5p
- mmu-miR-1199-5p

microRNA set: Mettl2
